Organism: Homo sapiens
Source: Enrichr library Rummagene signatures
Set type: gene sets mined from supplementary tables of open-access papers
Resource: https://rummagene.com/

Labelled down (70):
ABCD1, AHNAK, ALDH6A1, ANKIB1, ANKRD27, ATOSB, BTBD3, CAMK2N1, CASP9, CERS2, COTL1, COX7A2L, CTDSP1, CTDSP2, CYB561A3, DDAH1, DEPDC1, DGCR2, DRG1, EIF4EBP2, EPS8, ERLIN1, FAM222B, FLOT1, FOXM1,
FOXQ1, GNAQ, HMGA1, INPP5A, KCTD2, MAP2K1, MAP2K3, MORF4L1, MORF4L2, MTRR, MYO1C, NDST1, NOB1, NUP160, PAK1, PCLAF, PLPBP, RAB35, RAP2B, RDH11, RMND5A, RNPS1, RPIA, SERINC5, SGMS2,
SH3BP5, SH3D19, SH3KBP1, SKP2, SLAIN2, SLC39A1, SNX17, TBL1X, TBL1Y, TEAD4, TMEM109, TNIP1, TPD52, TRIB3, TTYH3, UCK2, UMAD1, VAT1, ZDHHC18, ZNF395

Set: PMC6051202-CAM4-7-3411-s003.xlsx-Supplementary Table 1-Supplementary Table 1 Genes Down-Regulated By miR-1271
Study: PMC6051202
